Organism: Homo sapiens
Source: MSigDB 2026.2.Hs, Human Phenotype Ontology

Members (95):
GFAP, POLR3GL, GBA1, ATP6AP2, SPG21, RNASEH2A, PLP1, GJA1, LRP12, SOX10, AFG3L2, PPP1R15B, RNASEH2C, ADAR, PRPH, PNP, OPTN, RNU7-1, MTPAP, ARG1, TBK1, AIMP1, MATR3, TBCE, TRMT10A,
CCNF, ERBB4, TREX1, SQSTM1, NEFH, MTHFR, PEX16, MTRFR, UNC13A, IFIH1, PFN1, CFAP410, SAMHD1, BCOR, OPA3, SLC25A15, HMBS, EDNRB, NEK1, CHMP2B, UBQLN2, TTR, ALDH3A2, ATXN2, GOT2,
SDHB, COASY, TTC19, CHCHD10, CCDC88C, FAR1, RNASEH2B, PRUNE1, BTD, ANG, ABCD1, MICOS13, HNRNPA1, FIG4, CYP27A1, TREM2, TARDBP, GJC2, SDHAF1, GALC, DCTN1, GLE1, SPG7, POLG, VCP,
MED13L, GLT8D1, TAF15, FA2H, WDR45, IDUA, SDHD, SLC30A10, SOD1, FUS, AP5Z1, SPART, LSM11, MAG, ANXA11, CPT1C, SELENOI, SDHA, DAO, VAPB

Gene list: HP_SPASTIC_PARAPARESIS
Spastic paraparesis. Partial loss of the ability to move the lower limbs accompanied by spasticity of the lower limbs. [PMID:19277459]
Exact source: HP:0002313
